# shikimate 3-dehydrogenase (NAD+) activity

Organism: Escherichia coli K-12
Source: Gene Ontology annotations
Aspect: molecular function
Evidence codes: EXP inferred from experiment; IDA direct assay; IEA electronic annotation

Catalysis of the reaction: shikimate + NAD+ = 3-dehydroshikimate + NADH + H+.

Genes annotated directly (1):
- ydiB (quinate/shikimate dehydrogenase): enables, IDA PMID:12637497; EXP PMID:15596430; IEA

Identifier: GO:0052734
Parent terms: is a oxidoreductase activity, acting on the CH-OH group of donors, NAD or NADP as acceptor
